endoplasmic reticulum
Homo sapiens, COMPARTMENTS (Jensen lab), experiments channel; confidence from 1 to 5

The irregular network of unit membranes, visible only by electron microscopy, that occurs in the cytoplasm of many eukaryotic cells. The membranes form a complex meshwork of tubular channels, which are often expanded into slitlike cavities called cisternae. The ER takes two forms, rough (or granular), with ribosomes adhering to the outer surface, and smooth (with no ribosomes attached).

Identifier: GO:0005783
Synonyms: ER
Parent terms: is a intracellular membrane-bounded organelle; part of cytoplasm; part of endomembrane system
Aspect: cellular component

Genes annotated directly (3):
- LRRC59 (leucine rich repeat containing 59): confidence 4, HPA
- RCN2 (reticulocalbin 2): confidence 4, HPA
- HSP90B1 (heat shock protein 90 beta family member 1): confidence 4, HPA

Genes annotated directly: confidence 2, HPA (109):
SGPL1 SHLD1 FDFT1 GBP5 PRDX4 CYP51A1 CHM EBP SELENOS CSGALNACT2 ZSCAN21 LPCAT1 DERL1 EBPL CALU UCKL1 FAM234B CYP2S1 DERL2 SLMAP NKRF DNAJB11 PFKM MANF P4HA2
TMX1 GDAP2 COL25A1 STC2 KCTD20 VRK2 ERLIN1 DNAJC3 STIM1 CDS2 INF2 NSDHL RPN1 PGRMC1 SERPINH1 LPCAT2 DGAT1 TOR1AIP2 FKBP7 FNDC3A SEC62 ITFG2 DNAJB12 CLPTM1L SCD
PDIA6 PRR11 CISD2 PDIA4 CYB5B ARL6IP5 CCDC47 SSR1 DNAH14 ITGB1 BAZ1A GNPTG ASPH SEMA4D MOK LAMC1 CLGN CYB5R3 SYVN1 BEND6 MOSPD2 SPTLC1 DDOST VAPA RCN3
LRPAP1 MESD JSRP1 CES1 SEC61B PTPN1 DNAJC1 RTN3 NOMO1 UBXN4 FNDC3B ERLIN2 TMCO1 IKBIP STT3B CERS2 ATP2A1 DHCR7 PDZK1 ASTE1 TECR RCN1 IER3IP1 CPVL SEC61A1
KCNQ2 PREB PRKCSH PPM1D P4HB PCNX2 GANAB FXYD5 SLC39A14

Genes annotated directly: confidence 1, HPA (18):
APMAP, CLN6, EI24, EYS, FKBP8, LAMA3, MAP2K3, MGST1, MPDU1, MXRA7, PDZD8, POFUT3, PTDSS1, RPN2, SLC16A14, TMEM214, TP53I11, UFL1

Genes annotated directly: confidence 5, HPA (4):
- BCAP31 (B cell receptor associated protein 31)
- CANX (calnexin)
- KTN1 (kinectin 1)
- PDIA3 (protein disulfide isomerase family A member 3)

Genes annotated directly: confidence 3, HPA (9):
CLCC1, ELOVL5, EMD, MTDH, P4HA1, RRBP1, RTN4, SOAT1, VAPB
